Organism: Saccharomyces cerevisiae S288C
Source: Gene Ontology annotations
Aspect: cellular component
Evidence codes: IBA biological aspect of ancestor; IDA direct assay; IEA electronic annotation; NAS non-traceable author statement

Genes annotated directly (6):
- TFC1: part of, IDA PMID:1474578; IDA PMID:2002052; IDA PMID:2052571; IDA PMID:2180956; 3 more
- TFC3: part of, IDA PMID:1279682; IDA PMID:1474578; IDA PMID:2002052; IDA PMID:2180956; 3 more
- TFC4: part of, IDA PMID:1474578; IDA PMID:2002052; IDA PMID:2180956; IDA PMID:8387209; 2 more
- TFC6: part of, IDA PMID:1474578; IDA PMID:9418847; NAS PMID:9418847; IBA
- TFC7: part of, IDA PMID:1474578; IDA PMID:2002052; NAS PMID:9418847; IDA PMID:9584160
- TFC8: part of, IDA PMID:10567530; IDA PMID:1474578; IDA PMID:2002052; NAS PMID:9418847

GO term: transcription factor TFIIIC complex
A heterotrimeric transcription factor complex that is involved in regulating transcription from RNA polymerase III (Pol III) promoters. TFIIIC contains three conserved subunits that associate with the proximal Pol III promoter element, and additional subunits that associate with sequence elements downstream of the promoter and are more diverged among species. It also functions as a boundary element to partition genome content into distinct domains outside Pol III promoter regions.
Identifier: GO:0000127
Parent terms: is a RNA polymerase III transcription regulator complex
